MBD1 (Homo sapiens): relations recorded in curated interaction databases

MBD1 interacts with AAMP (BIND) [PMID 14633992]; AIM2 (IntAct/BioGRID) [PMID 25665578]; APEX1 (BioGRID) [PMID 28986522]; APOA1 (BIND) [PMID 14633992]; APP (BioGRID) [PMID 21832049]; ARHGEF19 (BIND) [PMID 14633992]; ASIC4 (BIND) [PMID 14633992]; ATF7IP (BIND/BioGRID/HPRD) [PMID 12665582, 15691849, 16757475, 35831314]; ATF7IP2 (BIND/BioGRID/HPRD) [PMID 15691849]; ATM (BIND) [PMID 14633992]; ATP1B1 (BIND) [PMID 14633992]; ATXN1L (BioGRID) [PMID 16713569]; BCL2L11 (BIND) [PMID 14633992]; BGLAP (BIND) [PMID 14633992]; BIRC2 (BIND) [PMID 14633992]; BIRC3 (BIND) [PMID 14633992]; BRINP2 (BIND) [PMID 14633992]; C1QBP (IntAct/BioGRID) [PMID 21653829]; C1orf35 (BIND) [PMID 14633992]; CBX4 (BioGRID) [PMID 17428788]; CBX5 (IntAct/BioGRID/HPRD) [PMID 12697822, 12711603, 19498464]; CCDC136 (IntAct/BioGRID) [PMID 21653829]; CCDC159 (IntAct) [PMID 21653829]; CCNA2 (BIND) [PMID 14633992]; CCND1 (BIND) [PMID 14633992].
MBD1 interacts with CD82 (BIND) [PMID 14633992]; CDC20 (BIND) [PMID 14633992]; CENPA (BioGRID) [PMID 34079125]; CENPE (BIND) [PMID 14633992]; CGAS (BioGRID) [PMID 30471916]; CHAF1A (BIND/IntAct/BioGRID/HPRD) [PMID 12697822, 15327775, 17066076, 35831314]; CIC (BioGRID) [PMID 29844126]; COP1 (BIND) [PMID 14633992]; COPE (IntAct/BioGRID) [PMID 21653829]; COX5B (BIND) [PMID 14633992]; CREB1 (BIND) [PMID 14633992]; CSRP1 (BIND) [PMID 14633992]; CSTF3 (BIND) [PMID 14633992]; CTSD (BIND) [PMID 14633992]; CXCL10 (BIND) [PMID 14633992]; CXCL8 (BIND) [PMID 14633992]; CYP4A11 (BIND) [PMID 14633992]; DDB2 (BIND) [PMID 14633992]; DDX18 (BIND) [PMID 14633992]; DLG2 (BIND) [PMID 14633992]; DNALI1 (BIND) [PMID 14633992]; DVL3 (IntAct/BioGRID) [PMID 21653829]; E2F2 (BIND) [PMID 14633992]; EBNA1BP2 (BIND) [PMID 14633992]; ECT2 (BioGRID) [PMID 22990118].
MBD1 interacts with EEF1G (IntAct/BioGRID) [PMID 21653829]; EHD1 (BIND) [PMID 14633992]; EHD3 (BIND) [PMID 14633992]; ERCC3 (BIND) [PMID 14633992]; ESR1 (IntAct/BioGRID) [PMID 31527615]; FAAH (BIND) [PMID 14633992]; FASLG (BIND) [PMID 14633992]; FBXO8 (BIND) [PMID 14633992]; FBXW7 (BioGRID) [PMID 33658012]; FGF2 (BIND) [PMID 14633992]; FGF4 (BIND) [PMID 14633992]; FLI1 (BIND) [PMID 14633992]; FLRT1 (BIND) [PMID 14633992]; FOSL1 (BIND) [PMID 14633992]; GAL (BIND) [PMID 14633992]; GMPPA (BIND) [PMID 14633992]; GRN (IntAct/BioGRID) [PMID 21653829]; GSTP1 (BIND) [PMID 14633992]; GTF2H1 (BIND) [PMID 14633992]; GYPC (BIND) [PMID 14633992]; H2AC20 (BIND) [PMID 14633992]; H2AC25 (BIND) [PMID 14633992]; H3C1 (BioGRID) [PMID 15327775]; H3C10 (BioGRID) [PMID 15327775]; H3C11 (BioGRID) [PMID 15327775].
MBD1 interacts with H3C12 (BioGRID) [PMID 15327775]; H3C2 (BioGRID) [PMID 15327775]; H3C3 (BioGRID) [PMID 15327775]; H3C4 (BioGRID) [PMID 15327775]; H3C6 (BioGRID) [PMID 15327775]; H3C7 (BioGRID) [PMID 15327775]; H3C8 (BioGRID) [PMID 15327775]; H4C1 (BioGRID) [PMID 30804502]; H4C11 (BioGRID) [PMID 30804502]; H4C12 (BioGRID) [PMID 30804502]; H4C13 (BioGRID) [PMID 30804502]; H4C14 (BioGRID) [PMID 30804502]; H4C15 (BioGRID) [PMID 30804502]; H4C16 (BioGRID) [PMID 30804502]; H4C2 (BioGRID) [PMID 30804502]; H4C3 (BioGRID) [PMID 30804502]; H4C4 (BioGRID) [PMID 30804502]; H4C5 (BioGRID) [PMID 30804502]; H4C6 (BioGRID) [PMID 30804502]; H4C8 (BioGRID) [PMID 30804502]; H4C9 (BioGRID) [PMID 30804502]; HBB (BIND) [PMID 14633992]; HBE1 (BIND) [PMID 14633992]; HDAC1 (IntAct) [PMID 12711603]; HDAC2 (IntAct) [PMID 12711603].
MBD1 interacts with HDAC3 (IntAct/BioGRID/HPRD) [PMID 16432238]; HIPK3 (BIND/HPRD) [PMID 15231748]; HOOK2 (IntAct) [PMID 34882091]; HSD17B7 (BIND) [PMID 14633992]; HTT (IntAct/BioGRID) [PMID 23275563]; HUNK (IntAct) [PMID 35914814]; IGF2 (BIND) [PMID 14633992]; IGF2-AS (BIND) [PMID 14633992]; IGFBP2 (BIND) [PMID 14633992]; IL1B (BIND) [PMID 14633992]; ITGB3BP (BIND) [PMID 14633992]; JAG2 (IntAct/BioGRID) [PMID 21653829]; JUN (BIND) [PMID 14633992]; KCNAB2 (BIND) [PMID 14633992]; KIF20A (IntAct/BioGRID) [PMID 26496610]; KIF2C (IntAct/BioGRID) [PMID 26496610]; LAPTM4A (BIND) [PMID 14633992]; LGALS8 (BIND) [PMID 14633992]; LHX4 (BIND) [PMID 14633992]; LIMS1 (BIND) [PMID 14633992]; LMO1 (BIND) [PMID 14633992]; LRBA (BIND) [PMID 14633992]; LRP1B (BIND) [PMID 14633992]; LTBP3 (IntAct/BioGRID) [PMID 21653829]; LTBP4 (IntAct/BioGRID) [PMID 21653829].
MBD1 interacts with MAN1A2 (BIND) [PMID 14633992]; MCL1 (BIND) [PMID 14633992]; MCM2 (BioGRID) [PMID 25963833]; MDFI (IntAct/BioGRID) [PMID 21653829]; MED13 (BIND) [PMID 14633992]; MEGF6 (IntAct/BioGRID) [PMID 21653829]; MEIS1 (BIND) [PMID 14633992]; MEN1 (BIND) [PMID 14633992]; MMP1 (BIND) [PMID 14633992]; MOV10 (BioGRID) [PMID 22658674]; MPV17 (BIND) [PMID 14633992]; MRPL23 (BIND) [PMID 14633992]; MSH2 (BIND) [PMID 14633992]; MSH6 (BIND) [PMID 14633992]; MYC (BioGRID) [PMID 26980696]; NCAM1 (BIND) [PMID 14633992]; NEK1 (BIND) [PMID 14633992]; NELL1 (IntAct/BioGRID) [PMID 21653829]; NELL2 (IntAct/BioGRID) [PMID 21653829]; NOTCH1 (IntAct/BioGRID) [PMID 21653829]; NOTCH3 (IntAct/BioGRID) [PMID 21653829]; NR5A2 (BIND) [PMID 14633992]; NUP98 (BIND) [PMID 14633992]; NXF1 (BioGRID) [PMID 22658674]; OASL (HPRD) [PMID 14728690].
MBD1 interacts with OSGEPL1 (BIND) [PMID 14633992]; PARP1 (BIND/BioGRID) [PMID 14633992, 35271311]; PC (BIND) [PMID 14633992]; PCBP1 (BIND) [PMID 14633992]; PCNA (BioGRID) [PMID 15327775]; PDGFC (BIND) [PMID 14633992]; PEX19 (BIND) [PMID 14633992]; PI4KB (BIND) [PMID 14633992]; PIAS1 (IntAct/BioGRID/HPRD) [PMID 17066076, 19074829]; PIAS2 (BioGRID/HPRD) [PMID 17066076]; PIAS3 (IntAct) [PMID 17066076]; PINK1 (BIND) [PMID 14633992]; PIP5K1A (BIND) [PMID 14633992]; PKD2 (BIND) [PMID 14633992]; PLEKHA4 (BioGRID) [PMID 31091453]; PLEKHB1 (BIND) [PMID 14633992]; PLPP3 (BIND) [PMID 14633992]; PML (HPRD) [PMID 16432238]; POGZ (BIND) [PMID 14633992]; POMGNT1 (IntAct/BioGRID) [PMID 21653829]; PRAM1 (BioGRID) [PMID 16432238]; PRCP (BIND) [PMID 14633992]; PSEN2 (BIND) [PMID 14633992]; PSMB4 (BIND) [PMID 14633992]; PSMD4 (BIND) [PMID 14633992].
MBD1 interacts with PTGS2 (BIND) [PMID 14633992]; PTPN13 (BIND) [PMID 14633992]; PTPN4 (BIND) [PMID 14633992]; PYGM (BIND) [PMID 14633992]; PYHIN1 (IntAct/BioGRID) [PMID 25665578]; RAD54L (BIND) [PMID 14633992]; RARA (IntAct/HPRD) [PMID 16432238]; RASGRP2 (BIND) [PMID 14633992]; RBL1 (BIND) [PMID 14633992]; RBPJ (IntAct/BioGRID) [PMID 25609649]; RELA (BIND) [PMID 14633992]; RFC1 (BIND) [PMID 14633992]; RFX5 (BIND) [PMID 14633992]; RGS4 (BIND) [PMID 14633992]; RIGI (BioGRID) [PMID 32513696]; RNF2 (BioGRID) [PMID 17428788]; RPRM (BIND) [PMID 14633992]; RRM1 (BIND) [PMID 14633992]; S100A4 (BIND) [PMID 14633992]; SAMD13 (BIND) [PMID 14633992]; SCRN1 (BIND) [PMID 14633992]; SELENBP1 (BIND) [PMID 14633992]; SETDB1 (BIND/IntAct/BioGRID/HPRD) [PMID 15327775, 17066076, 35831314]; SF1 (BIND) [PMID 14633992]; SHC1 (BIND) [PMID 14633992].
MBD1 interacts with SHMT2 (BioGRID) [PMID 22658674]; SLC1A2 (BIND) [PMID 14633992]; SLC25A3 (IntAct/BioGRID) [PMID 21653829]; SLC2A5 (BIND) [PMID 14633992]; SLC35F6 (BIND) [PMID 14633992]; SLC3A2 (BIND) [PMID 14633992]; SLC6A5 (BIND) [PMID 14633992]; SMAD1 (BIND/HPRD) [PMID 15231748]; SMAD3 (BIND/HPRD) [PMID 15231748]; SMAD5 (BIND/HPRD) [PMID 15231748]; SMAD7 (BIND/HPRD) [PMID 15231748]; SMAD9 (BIND/HPRD) [PMID 15231748]; SNAPC2 (IntAct/BioGRID) [PMID 21653829]; SNX27 (BIND) [PMID 14633992]; SP1 (BioGRID) [PMID 25363021]; SP110 (BIND) [PMID 14633992]; SPEG (BIND) [PMID 14633992]; SPI1 (BIND) [PMID 14633992]; SPRR1A (BIND) [PMID 14633992]; STAT1 (BioGRID) [PMID 19074829]; STK11IP (BIND) [PMID 14633992]; SUMO1 (IntAct) [PMID 17066076]; SUV39H1 (IntAct/BioGRID/HPRD) [PMID 12711603]; SYT8 (BIND) [PMID 14633992]; TBC1D1 (BIND) [PMID 14633992].
MBD1 interacts with TCN1 (BIND) [PMID 14633992]; TENM1 (BioGRID) [PMID 15777793]; TIAM1 (IntAct) [PMID 35914814]; TMEM41B (BIND) [PMID 14633992]; TNC (IntAct/BioGRID) [PMID 21653829]; TNFSF18 (BIND) [PMID 14633992]; TNS1 (BIND) [PMID 14633992]; TP53BP2 (BIND) [PMID 14633992]; TP53I3 (BIND) [PMID 14633992]; TRAF5 (BIND) [PMID 14633992]; TRIM24 (BioGRID) [PMID 31753913]; TRIM5 (BIND) [PMID 14633992]; TRIM58 (BIND) [PMID 14633992]; TRIM6 (BIND) [PMID 14633992]; TSGA10 (BIND) [PMID 14633992]; TSPAN32 (BIND) [PMID 14633992]; TUFT1 (BIND) [PMID 14633992]; UVRAG (BIND) [PMID 14633992]; VPS72 (BIND) [PMID 14633992]; WDR19 (BIND) [PMID 14633992]; WEE1 (BIND) [PMID 14633992]; XPR1 (BIND) [PMID 14633992]; YWHAG (IntAct/BioGRID) [PMID 36931259]; ZNF384 (IntAct/BioGRID) [PMID 21653829]; ZNF512B (BIND/BioGRID) [PMID 15231748, 20211142].
MBD1 interacts with ZNF687 (BIND) [PMID 14633992]; ZPR1 (BIND) [PMID 14633992]; ZRANB1 (BioGRID) [PMID 35944360].
MBD1 is in a complex with ATF7IP (CORUM) [PMID 12665582, 15691849]; CBX5 (CORUM) [PMID 12711603]; CHAF1A (CORUM) [PMID 15327775]; SETDB1 (CORUM) [PMID 15327775, 15691849]; SUV39H1 (CORUM) [PMID 12711603].